Organism: Rattus norvegicus
Source: miEAA, GO Annotations indirect mature

microRNAs (4):
- rno-miR-17-5p
- rno-miR-203a-3p
- rno-miR-34a-3p
- rno-miR-34a-5p

microRNA set: positive regulation of astrocyte differentiation (GO:0048711)
